GO term: postsynaptic membrane
Species: Bos taurus
Database: Gene Ontology annotations
Description: A specialized area of membrane facing the presynaptic membrane on the tip of the nerve ending and separated from it by a minute cleft (the synaptic cleft). Neurotransmitters cross the synaptic cleft and transmit the signal to the postsynaptic membrane.
Identifier: GO:0045211
Synonyms: post-synaptic membrane
Parent terms: is a synaptic membrane; part of postsynapse
Child terms with annotated genes: extrinsic component of postsynaptic membrane (4); postsynaptic specialization membrane (96)
Aspect: cellular component
Evidence codes: EXP inferred from experiment; IBA biological aspect of ancestor; IEA electronic annotation; ISA sequence alignment; ISS sequence or structural similarity

Genes annotated directly (18):
- CHRNA7 (cholinergic receptor, nicotinic, alpha 7): located in, IEA; ISS | is active in, IBA
- GPR158 (G protein-coupled receptor 158): is active in, ISS | located in, ISS; IEA
- SCRIB (scribble planar cell polarity protein): colocalizes with, IBA; IEA
- GABRB1 (gamma-aminobutyric acid type A receptor subunit beta1): is active in, IBA | located in, EXP PMID:3037384; IEA
- PDLIM4 (PDZ and LIM domain 4): located in, ISS
- KCNMA1 (potassium calcium-activated channel subfamily M alpha 1): is active in, IBA | located in, ISA PMID:8973172
- NRP2 (neuropilin 2): is active in, IBA; IEA
- DAGLA (diacylglycerol lipase alpha): is active in, IBA; IEA
- LHFPL4 (LHFPL tetraspan subfamily member 4): is active in, IBA | located in, ISS; IEA
- DLG4 (discs large MAGUK scaffold protein 4): colocalizes with, IEA | located in, IEA
- CHRNA1 (cholinergic receptor nicotinic alpha 1 subunit): is active in, IBA | located in, IEA; ISS
- F2R (coagulation factor II thrombin receptor): located in, ISS
- ADGRL2 (adhesion G protein-coupled receptor L2): is active in, ISS | located in, ISS; IEA
- LRRC7 (leucine rich repeat containing 7): colocalizes with, IBA
- SHANK1 (SH3 and multiple ankyrin repeat domains 1): colocalizes with, IBA | located in, IEA
- ERBIN (erbb2 interacting protein): colocalizes with, IBA
- RPH3A (rabphilin 3A): is active in, IBA | located in, ISS; IEA
- DRD2 (dopamine receptor D2): is active in, IEA; ISS

Genes annotated directly: located in, IEA (80):
A0AAA9T5B9, ANK2, ANK3, ASIC1, CHRM3, CHRM4, CHRM5, CHRNA10, CHRNA9, CHRNB1, CHRNB2, CHRNB4, CHRND, CHRNE, CHRNG, CLSTN1, CLSTN2, DGKB, DLG2, DMD, DNAJA3, FAIM2, FMR1, GABBR1, GABBR2,
GABRA1, GABRA4, GABRA6, GABRB3, GABRE, GABRG1, GABRG3, GLRA3, GLRA4, GPHN, GRIA1, GRIA2, GRIA3, GRIA4, GRID1, GRID2, GRID2IP, GRIK1, GRIK3, GRIK4, GRIK5, GRIN1, GRIN2A, GRIN2B, GRIN2C,
GRIN2D, GRIN3A, GRIN3B, GRM1, HTR3A, HTR3B, HTR3C, IGSF21, IGSF9B, ITGB3, KCTD12, KCTD16, LOC112441549, LOC518612, LOC616094, LRFN3, LRRTM1, LRRTM3, LRRTM4, MUSK, NECTIN3, NSG1, P2RX1, PCDH8, SRGAP2,
SYAP1, TAMALIN, TENM2, UTRN, ZC4H2

Genes annotated directly: is active in, IBA (7):
NSG2 SLC8A2 KCNC3 KCNC1 SHISA8 KCND1 SLC8A1

Genes annotated directly: is active in, IEA (20):
- ABHD6 (abhydrolase domain containing 6, acylglycerol lipase)
- CACNA1A (calcium voltage-gated channel subunit alpha1 A)
- CLMP (CXADR like membrane protein)
- CNTN1 (contactin 1)
- CNTN2 (contactin 2)
- DOK7 (docking protein 7)
- EPHA4 (EPH receptor A4)
- EPHB2 (EPH receptor B2)
- ERBB2 (erb-b2 receptor tyrosine kinase 2)
- FLRT2 (fibronectin leucine rich transmembrane protein 2)
- FLRT3 (fibronectin leucine rich transmembrane protein 3)
- GRM2 (glutamate metabotropic receptor 2)
- HCN1 (hyperpolarization activated cyclic nucleotide gated potassium channel 1)
- NAPEPLD (N-acyl phosphatidylethanolamine phospholipase D)
- PCDH17 (protocadherin 17)
- RAC1 (Rac family small GTPase 1)
- SLC6A6 (solute carrier family 6 member 6)
- SLITRK3 (SLIT and NTRK like family member 3)
- SUSD4 (sushi domain containing 4)
- TRPV1 (transient receptor potential cation channel subfamily V member 1)

Genes annotated directly: located in, IEA; ISS (7):
DAG1, GABRA2, GABRA3, GABRB2, GABRG2, GLRA1, GLRB

Genes annotated directly: is active in, IEA | located in, IEA (4):
RAPSN GABRR3 GPR179 CHRM1

Genes annotated directly: is active in, IBA | located in, IEA (9):
CHRNA2, CHRNA3, CHRNA4, CHRNA5, CHRNA6, CHRNB3, KCNB1, KCND2, KCTD8

Genes annotated directly: located in, ISS; IEA (9):
ADGRL3, ATAD1, CBLN1, CHRM2, CLSTN3, GABRA5, GABRR2, TMUB1, TRAPPC4

Further genes annotated to more specific terms (63):
- ABHD17A (abhydrolase domain containing 17A, depalmitoylase)
- ABHD17B (abhydrolase domain containing 17B, depalmitoylase)
- ABHD17C (abhydrolase domain containing 17C, depalmitoylase)
- ADCY1 (adenylate cyclase 1)
- ADGRB3 (adhesion G protein-coupled receptor B3)
- ASIC2 (acid sensing ion channel subunit 2)
- C1QB (complement C1q B chain)
- CACNA1C (calcium voltage-gated channel subunit alpha1 C)
- CACNG3 (calcium voltage-gated channel auxiliary subunit gamma 3)
- CACNG4 (calcium voltage-gated channel auxiliary subunit gamma 4)
- CACNG5 (calcium voltage-gated channel auxiliary subunit gamma 5)
- CACNG7 (calcium voltage-gated channel auxiliary subunit gamma 7)
- CACNG8 (calcium voltage-gated channel auxiliary subunit gamma 8)
- CRHR1 (corticotropin releasing hormone receptor 1)
- CRKL (CRK like proto-oncogene, adaptor protein)
- CSMD2 (CUB and Sushi multiple domains 2)
- DCC (DCC netrin 1 receptor)
- ELFN1 (extracellular leucine rich repeat and fibronectin type III domain containing 1)
- ELFN2 (extracellular leucine rich repeat and fibronectin type III domain containing 2)
- FGF22 (fibroblast growth factor 22)
- GRM5 (glutamate metabotropic receptor 5)
- GSG1L (GSG1 like)
- IQSEC3 (IQ motif and Sec7 domain ArfGEF 3)
- KCNH1 (potassium voltage-gated channel subfamily H member 1)
- KCNT1 (potassium sodium-activated channel subfamily T member 1)
- LIN7A (lin-7 homolog A, crumbs cell polarity complex component)
- LIN7B (lin-7 homolog B, crumbs cell polarity complex component)
- LIN7C (lin-7 homolog C, crumbs cell polarity complex component)
- LRFN1 (leucine rich repeat and fibronectin type III domain containing 1)
- LRFN2 (leucine rich repeat and fibronectin type III domain containing 2)
- LRFN4 (leucine rich repeat and fibronectin type III domain containing 4)
- LRFN5 (leucine rich repeat and fibronectin type III domain containing 5)
- LRRC4B (leucine rich repeat containing 4B)
- LRRC4C (leucine rich repeat containing 4C)
- MKLN1 (muskelin 1)
- MPP2 (MAGUK p55 scaffold protein 2)
- NETO1 (neuropilin and tolloid like 1)
- NETO2 (neuropilin and tolloid like 2)
- NLGN1 (neuroligin 1)
- NLGN2 (neuroligin 2)
- NOTCH1 (notch receptor 1)
- NTM (neurotrimin)
- PLPPR4 (phospholipid phosphatase related 4)
- PRRT1 (proline rich transmembrane protein 1)
- PTPRO (protein tyrosine phosphatase receptor type O)
- RGS7BP (regulator of G protein signaling 7 binding protein)
- RGS9 (regulator of G protein signaling 9)
- ROBO2 (roundabout guidance receptor 2)
- SEMA4B (semaphorin 4B)
- SEMA4C (semaphorin 4C)
- SHISA6 (shisa family member 6)
- SHISA9 (shisa family member 9)
- SIGMAR1 (sigma non-opioid intracellular receptor 1)
- SLC12A5 (solute carrier family 12 member 5)
- SLITRK1 (SLIT and NTRK like family member 1)
- SLITRK5 (SLIT and NTRK like family member 5)
- SORCS2 (sortilin related VPS10 domain containing receptor 2)
- SORCS3 (sortilin related VPS10 domain containing receptor 3)
- SYNDIG1 (synapse differentiation inducing 1)
- TMEM108 (transmembrane protein 108)
- TMEM240 (transmembrane protein 240)
- VANGL2 (VANGL planar cell polarity protein 2)
- VWC2 (von Willebrand factor C domain containing 2)
